GO term: proton-transporting two-sector ATPase complex, proton-transporting domain
Species: Xenopus laevis
Database: Gene Ontology annotations
Description: A protein complex that forms part of a proton-transporting two-sector ATPase complex and carries out proton transport across a membrane. The proton-transporting domain (F0, V0, or A0) includes integral and peripheral membrane proteins.
Identifier: GO:0033177
Parent terms: is a membrane protein complex; part of proton-transporting two-sector ATPase complex
Child terms with annotated genes: proton-transporting V-type ATPase, V0 domain (14)
Aspect: cellular component
Evidence codes: IEA electronic annotation

Genes annotated directly: part of, IEA (8):
atp5mc2.L, atp5mc2.S, atp5mc3.L, atp5mc3.S, atp6v0b.L, atp6v0b.S, atp6v0c.L, atp6v0c.S

Further genes annotated to more specific terms (10):
atp6v0e1.L, atp6v0a4.L, atp6v0a1.S, atp6v0a1.L, atp6v0e1.S, atp6v0d1.L, atp6v0e2.S, atp6v0a2.L, atp6v0d2.L, tcirg1.L
